EFNB2
Homo sapiens, miEAA, miRTarBase mature

microRNAs (37):
- hsa-miR-15a-5p
- hsa-miR-3689a-5p
- hsa-miR-4524b-5p
- hsa-miR-3689b-5p
- hsa-miR-4524a-5p
- hsa-miR-16-5p
- hsa-miR-3662
- hsa-miR-646
- hsa-miR-218-5p
- hsa-miR-192-5p
- hsa-miR-670-5p
- hsa-miR-204-5p
- hsa-miR-6838-5p
- hsa-miR-96-5p
- hsa-miR-339-5p
- hsa-miR-424-5p
- hsa-miR-331-3p
- hsa-miR-20b-5p
- hsa-miR-503-5p
- hsa-miR-195-5p
- hsa-miR-103a-3p
- hsa-miR-5006-3p
- hsa-miR-8077
- hsa-miR-215-5p
- hsa-miR-497-5p
- hsa-miR-4446-5p
- hsa-miR-924
- hsa-miR-627-5p
- hsa-miR-3689f
- hsa-miR-3689e
- hsa-miR-3163
- hsa-miR-3161
- hsa-miR-4755-5p
- hsa-miR-8066
- hsa-miR-582-5p
- hsa-miR-15b-5p
- hsa-miR-375-3p
